Gene set: mua-3
Species: Caenorhabditis elegans
Database: WormEnrichr library Gene Interaction Hubs BioGRID 2018
Set type: interaction partners of the named gene

Genes (9):
let-23, sma-6, let-756, daf-2, egl-15, bar-1, let-60, sos-1, sem-5
